# DACH2 (dachshund family transcription factor 2)

Organism: Homo sapiens
Source: ChEA3 tissue library, pancreas
Content: genes co-expressed with the factor in samples of this tissue

Co-expressed genes (300):
SIL1, CADM1, AC000095.12, DNAJC12, APOBEC2, CABP7, UCHL1, AC007326.9, RP11-54C4.2, TMEM37, SCN1B, SMIM18, CAMK2B, GADD45G, LRFN2, MXRA7, C2CD4B, SAMD11, FAM27B, FFAR1, LMO1, DHRS7, GCGR, GCK, TMEM61,
TMEM59, CFAP95, STBD1, SEC11C, MAP1LC3A, DGCR5, RP11-111F5.5, CHST8, DEPP1, SOCS1, WNT4, FFAR4, DUSP26, TAGLN3, RP11-65B7.2, PPP1R1A, DHRS2, RAB26, ECEL1, RGS9, RASD1, GAD2, MICU3, CNRIP1, KIRREL3,
STX1A, CD72, TMPRSS6, NPM2, RP11-599B13.6, CEBPD, COX7A1, POMC, ELAVL4, RPL21P122, ACTL6B, SELENOK, ATP6V1G1, ADCYAP1, TMEM196, SSR4, CD99, RAB24, ID4, LYRM2, SNRPN, TBCC, PEMT, MAN1C1, REEP5,
AC000095.9, PLA1A, PCP4, SLC17A6, SVIP, GABARAP, CIB1, GPR6, CCDC28A, SCGN, ANKRD65, BTG3, ATP6V0B, SMIM7, SERGEF, PEBP1, CFC1, FAAH2, TMEM17, NLRP1, SNCB, CD63, EDARADD, SLC25A4, STX16-NPEPL1,
MCHR1, ARL4D, HHATL, QPCT, KLHDC8A, BMP5, SMPDL3A, ARLN, TMEM205, ZCCHC18, AOPEP, PCSK1N, RPH3AL, SMIM30, BEX2, CNGA3, B3GNT8, RBP4, LRRTM3, RNASEK, GNG4, COA3, MGST2, PLPP5, NDUFA13,
TRPM3, TSC22D1, GEMIN8P3, SCG3, IL17RB, EMC7, C18orf32, TERF2IP, CCDC12, FAM174B, FANCF, WDR25, RP11-579O24.1, GPSM1, TM2D3, PITPNC1, BEX1, KRT10, COX14, KHDRBS3, CAPN13, ZNF395, PKIB, MAGEE2, YWHAH,
OCIAD1, ABCA5, TCTA, SYNE4, COMMD9, SERTAD4BP, ERICH5, OTULINL, HMGCLL1, CD200, ATL1, CALM1, COX17, KISS1R, RNF130, BEX4, RTL8B, GDAP1L1, RP11-116B19.2, CEP15, RIMKLA, SGCB, GAS2, CHMP2A, AC073264.6,
UBE2QL1, SF3B5, SMIM29, OLIG1, UNC50, FAM222A, MRPL33, GALNT8, DAD1, KCNK12, TMED6, NUDT9, CDKN1A, UBL5, CD5, ATRAID, TZMP1, NICOL1, TMA7, B9D1, KBTBD3, SELENOM, RLN1, DIPK1B, SNAP25,
VWDE, AKAIN1, C14orf132, CD14, GOLT1A, C1QL1, ISCU, KIAA0408, ZNF540, RP5-1028K7.3, BORCS7, TSPAN31, KCNK3, RBP1, AC007325.4, PIN1, SCAND1, INS-IGF2, RP11-404K5.1, TGFBR3L, TMEM163, GNAS, DCTN3, CRADD, FAM174A,
NDUFC1, APH1B, ISL1, KRTAP4-3, ICA1, MIF, RTBDN, AC079150.2, CPNE9, CR392000.1, RP11-204M4.2, DNLZ, RP11-61L23.2, NDUFB8, GLRA3, AVP, IFI27L2, TRIM9, RP11-208G20.2, RP11-545G3.2, SYBU, RGS16, CIROZ, NOL3, RP11-354B3.1,
DYNC1I1, SLC25A14, RIC3, CUTA, ID1, NR0B1, GDAP1, TCEAL6, RP11-1134I14.4, GRIA2, PAK3, FBXL15, TSTD1, EPHX2, ROMO1, SMARCD3, PHPT1, SMIM26, COX6C, TIMP1, FAM229B, PAX6, ESR1, PGAP4, GLS2,
FXYD2, HAX1, PRAF2, ORMDL2, SELENOW, TMCO1, LIN7B, CFAP36, P4HTM, ELMO1, IMMP1L, SST, NTPCR, ZNF821, MCEE, ATP6V1E1, ABHD14A, GLRA1, SCG5, GLT8D1, ADM, TMEM108, MPV17, CYYR1, HOPX
